Organism: Rattus norvegicus
Source: Gene Ontology annotations
Aspect: molecular function
Evidence codes: EXP inferred from experiment; IBA biological aspect of ancestor; IDA direct assay; IEA electronic annotation; ISO sequence orthology; ISS sequence or structural similarity

Genes annotated directly (18):
- Akr1a1 (aldo-keto reductase family 1 member A1): enables, EXP PMID:8500767; IEA; ISO
- Akr1b1 (aldo-keto reductase family 1 member B1): enables, IEA
- Akr1b10 (aldo-keto reductase family 1 member B10): enables, IEA; ISO
- Akr1b15 (aldo-keto reductase family 1 member B15): enables, IEA; ISO
- Akr1c1 (aldo-keto reductase family 1, member C1): enables, ISO
- Akr1c3 (aldo-keto reductase family 1, member C3): enables, ISO
- Akr1c8 (aldo-keto reductase family 1 member C8): enables, IDA PMID:17574202
- Akr7a2 (aldo-keto reductase family 7, member A2): enables, IDA PMID:12071861; IBA; IEA
- Akr7a3 (aldo-keto reductase family 7 member A3): enables, IDA PMID:10383892; EXP PMID:12071861; IEA; IBA; 1 more
- Cbr1 (carbonyl reductase 1): enables, ISS; IEA; ISO
- Cbr1l1 (carbonyl reductase 1 like 1): enables, ISS; IEA; ISO
- Cbr1l2 (carbonyl reductase 1 like 2): enables, ISS; IEA; ISO
- Dhrsx (dehydrogenase/reductase X-linked): enables, ISO
- Kcnab1 (potassium voltage-gated channel subfamily A regulatory beta subunit 1): enables, IDA PMID:18222921; IBA; IEA
- Kcnab2 (potassium voltage-gated channel subfamily A regulatory beta subunit 2): enables, IDA PMID:18672894; IBA; IEA
- Kcnab3 (potassium voltage-gated channel subfamily A regulatory beta subunit 3): enables, IBA; IEA
- Miox (myo-inositol oxygenase): enables, ISS; ISO
- Rdh14 (retinol dehydrogenase 14): enables, IEA; ISO

Further genes annotated to more specific terms (27):
- Adh4
- Akr1b7 (aldo-keto reductase family 1, member B7)
- Akr1c12 (aldo-keto reductase family 1, member C12)
- Akr1c12l1 (aldo-keto reductase family 1, member C12-like 1)
- Akr1c13 (aldo-keto reductase family 1, member C13)
- Akr1c14 (aldo-keto reductase family 1, member C14)
- Akr1c19 (aldo-keto reductase family 1, member C19)
- Akr1c2 (aldo-keto reductase family 1, member C2)
- Akr1d1 (aldo-keto reductase family 1, member D1)
- Akr1e2 (aldo-keto reductase family 1, member E2)
- Cbr1l3 (carbonyl reductase 1 like 3)
- Cbr2 (carbonyl reductase 2)
- Cbr2l1 (carbonyl reductase 2 like 1)
- Cbr3 (carbonyl reductase 3)
- Dcxr (dicarbonyl and L-xylulose reductase)
- Dhrs1 (dehydrogenase/reductase 1)
- Dhrs2 (dehydrogenase/reductase 2)
- Dhrs2l1 (dehydrogenase/reductase member 2 like 1)
- Dhrs3 (dehydrogenase/reductase 3)
- Dhrs4 (dehydrogenase/reductase 4)
- Dhrs7 (dehydrogenase/reductase 7)
- Hsd11b1 (hydroxysteroid 11-beta dehydrogenase 1)
- Rdh10 (retinol dehydrogenase 10)
- Rdh11 (retinol dehydrogenase 11)
- Rdh12 (retinol dehydrogenase 12)
- Rdh13 (retinol dehydrogenase 13)
- Rdh8 (retinol dehydrogenase 8)

GO term: alcohol dehydrogenase (NADP+) activity
Catalysis of the reaction: an alcohol + NADP+ = an aldehyde or ketone + NADPH + H+.
Identifier: GO:0008106
Synonyms: alcohol:NADP dehydrogenase activity; aldehyde reductase (NADPH) activity; NADP-aldehyde reductase activity
Parent terms: is a alcohol dehydrogenase [NAD(P)+] activity
Child terms with annotated genes: aldose reductase (NADPH) activity (17); carbonyl reductase (NADPH) activity (15); all-trans-retinol dehydrogenase (NADP+) activity (13); 11-cis-retinol dehydrogenase (NADP+) activity (3)
